Organism: Homo sapiens
Source: Harmonizome dataset HMDB Metabolites of Enzymes
Set type: metabolite
Association: protein-metabolite associations by manual literature curation
Measurement: association by literature curation

Genes (34):
- APOA1 (apolipoprotein A1)
- APOA4 (apolipoprotein A4)
- APOA5 (apolipoprotein A5)
- APOB (apolipoprotein B)
- APOC3 (apolipoprotein C3)
- APOE (apolipoprotein E)
- CD36 (CD36 molecule (CD36 blood group))
- CEL (carboxyl ester lipase)
- CES1 (carboxylesterase 1)
- CETP (cholesteryl ester transfer protein)
- CPT1A (carnitine palmitoyltransferase 1A)
- CPT1B (carnitine palmitoyltransferase 1B)
- CPT2 (carnitine palmitoyltransferase 2)
- DGAT1 (diacylglycerol O-acyltransferase 1)
- DGAT2 (diacylglycerol O-acyltransferase 2)
- LIPA (lipase A, lysosomal acid type)
- LIPC (lipase C, hepatic type)
- LIPE (lipase E, hormone sensitive type)
- LIPF (lipase F, gastric type)
- LIPG (lipase G, endothelial type)
- LPL (lipoprotein lipase)
- MGLL (monoglyceride lipase)
- MOGAT1 (monoacylglycerol O-acyltransferase 1)
- MOGAT2 (monoacylglycerol O-acyltransferase 2)
- MOGAT3 (monoacylglycerol O-acyltransferase 3)
- MTTP (microsomal triglyceride transfer protein)
- P4HB (prolyl 4-hydroxylase subunit beta)
- PLB1 (phospholipase B1)
- PNLIP (pancreatic lipase)
- PNLIPRP1 (pancreatic lipase related protein 1)
- PNLIPRP2 (pancreatic lipase related protein 2 (gene/pseudogene))
- PNPLA3 (patatin like domain 3, 1-acylglycerol-3-phosphate O-acyltransferase)
- PNPLA4 (patatin like domain 4, phospholipase and triacylglycerol lipase)
- SLC27A1 (solute carrier family 27 member 1)

Gene set: TG(20:3n6/24:1(15Z)/20:5(5Z,8Z,11Z,14Z,17Z))
Link: http://www.hmdb.ca/metabolites/HMDB53829
